Organism: Homo sapiens
Source: Enrichr library Rummagene signatures
Set type: gene sets mined from supplementary tables of open-access papers
Resource: https://rummagene.com/

Labelled down (1935):
KBTBD4, DLL4, GCNT4, VIP, CYP19A1, MIGA1, FAM135A, SLC7A10, SNAPIN, DAPK1, RALGDS, ENTREP3, ZNF784, MAP2K1, CPEB4, DUSP16, ADGRL2, GPN1, SIRT4, NISCH, CRCT1, ANKRD27, TBC1D10B, DRC5, IGF2BP3,
MYBL2, RASGRP1, HOXA1, ZNF367, PDP2, GABRA6, ZPLD1, PSMA4, UCP2, SCML2, UGCG, CEP55, ESYT2, GIPC1, BEST3, TRIM17, PXT1, SP8, FOXD1, PLEKHA1, MXD1, IL1RAPL2, PBX1, CTDSPL2, EN1,
LHX8, MAFK, ERO1A, RFLNB, CIDEB, FKRP, GAN, NEFM, FSD2, IGDCC4, RNFT1, CASP5, APPL1, NHLRC2, PELI2, ZNF697, HOOK1, MYADM, HOXB8, TRMT112, CLP1, MZT1, DNAJC25-GNG10, ESRRA, CDCA4,
NFIL3, SLC15A4, STK38, TIMM17B, NKX2-2, PRSS22, MIEF1, CD163, FNIP2, SLC25A27, PCDH17, MAB21L1, MATN2, PLA2G3, UTRN, SGK3, ZBTB26, RSPO2, HLF, MTFR1L, ITGA6, EIF5AL1, CCDC85C, ATL2, ARRDC4,
DUSP8, PEX5L, SMUG1, NIPAL4, YRDC, FNTA, UBE2J1, SSR3, MBNL3, PRDM4, DMP1, EEF2K, MYCBP, PIP4P1, TADA2A, ENTPD7, LYSMD3, THAP12, SLC35G1, FAM110B, TENT5A, AXIN2, ERLEC1, RFX3, FXR1,
TRPC3, TFAP2D, KCNC2, RAP1B, KRIT1, ADGRG2, ADGRA3, CBFA2T3, ST3GAL6, CHD2, SLC35D2, ZSWIM3, NME6, TTPA, NUDT17, STOX2, PFKM, FBXO33, BPIFA1, NFIA, DPH3P1, CHEK1, DNAJA2, WNT10B, SMIM3,
GLCCI1, LHX1, ZC3H11B, POLR2D, GSTCD, NRAS, HIGD1A, PRR18, RB1, SEMA4G, GATD3, NFE2L1, HDX, SOBP, SH2B3, BCOR, PTPRD, SENP5, CRK, CDC37L1, LRP1B, BTRC, BRMS1L, AP1S1, COIL,
AGO4, FBXO45, TMEM120B, RNF139, GPATCH8, MSX1, ADAM19, ADAM22, RRM2, PAM, COL24A1, CEMIP2, ITGB3, SRSF11, PPTC7, CALCR, RBM22, DACT1, ZNF516, YTHDC1, CCL3, DRC9, CCNJL, OAZ2, LMBR1L,
AMOT, IL10, LIPT2, FUCA1, PCDH19, PIGU, PRPF38B, IDH2, WNK3, CD200R1L, RASD1, MAP4K3, EPS8, SOWAHC, SLC10A3, PRR15L, GALNT3, SLC5A6, SUMO3, SEC23A, PDCD10, ACVR2A, THUMPD1, BMP5, PCLAF,
TAF15, PDPR, TTLL7, FGFR1, ISLR, BEGAIN, MBOAT1, LRRC17, SATB1, FAP, CCL1, DIAPH2, E2F7, ICOS, ABCC5, PCDHA13, BSND, TAF4B, HAPSTR1, PRDM1, FBXO21, MAP2K3, DTX4, PIP4K2B, WAPL,
CDH22, RNF20, PWWP2B, CAPN5, G2E3, HAND1, STAT3, RECK, AZIN1, FAM133A, TAB2, ACER2, TXNDC5, SPRED1, RNF7, PHF19, CCND1, SCYL3, RTN4R, POP1, SPRY1, ZMAT3, JPH4, FGF7, REEP3,
MINDY1, EPB41, ST8SIA3, NOL4L, ITPRIPL1, PDGFB, RGS14, SDAD1, MED26, NOVA1, HS2ST1, TUSC3, KCTD21, CALM1, RAB7A, PPIF, UBQLNL, MFN2, PPFIA2, CSRNP3, TACC1, ZDHHC21, CDV3, PIP4K2A, DNAJB4,
FRZB, WIPI2, DPH3, SIRT1, NKIRAS2, XPO7, ACTN1, CEP85L, IRS1, CYP26B1, LPGAT1, NEUROD6, SLC29A3, SLC10A7, YWHAH, ZBTB5, CARS1, FOXP2, JPH1, BACE1, PNPLA6, ACVR1, LARGE2, ITGB8, LCOR,
UBE2D3, TMC7, AMMECR1L, RIC1, ZSWIM6, RASL10B, SPRYD4, FKBP1A, GNS, SLC38A7, PIAS4, LAMTOR3, LATS2, NAALADL2, CARM1, RAPGEF4, CASKIN1, ULK2, KCNQ4, MMD, S100A8, PPP2R1A, DR1, NHLRC3, BRWD3,
DDX3Y, LITAF, SLC2A14, E2F3, ADRB3, SLC41A2, HOXA11, ELOVL4, A4GNT, STX17, NFATC3, PSEN2, SLC35F4, GNAI2, TMEM65, ZBTB2, CCL2, ADRA1D, CAPN3, MEIS2, EPC1, KCTD17, CERT1, NAA15, ARHGAP28,
HAT1, CPEB2, SPTLC1, LIMCH1, VIM, PAFAH1B2, DCAF12, PICALM, PTH, KLHL42, TMEM178B, OSBPL3, TNFSF13B, PBX3, RPS6KA3, PGM3, TRIM23, VGLL3, KCNN4, TMEM170A, CDCA7, CBX4, TRAPPC14, GXYLT1, GDF6,
RUBCNL, RFX6, STK39, CALN1, CLASP2, MIB1, LRIG3, GADD45G, GK5, DCPH1, TCF7, ITGA4, PRKAA2, CRY2, CCDC28A, RTN4, UBE2F, FBXW7, CDK17, PAFAH1B1, RUNX2, VTI1B, EFCAB10, P2RX1, RBFOX1,
OVOL1, FURIN, FOXG1, ELMO1, RNF44, UBE4B, HMBOX1, SENP2, SGK1, PTPN13, UHRF2, SOX5, SULF2, PCBP1, ZPBP2, AQP11, RABGAP1L, GABARAPL3, GRPEL2, CACUL1, CYYR1, PDIA6, GCC2, BTBD10, FNIP1,
SLC5A11, ZC3H11A, LRRC8B, ENAH, ADO, CA8, SSR1, ANXA11, ORC2, COL23A1, MICOS10, TMEM181, GRAMD2A, PRSS12, PDCL, SH3GL2, SIAH1, CREBRF, EIF4G2, AOC1, RIPOR2, RAB9A, ARL4D, CUL2, CCL3L1,
MSH2, CTNS, VWC2L, RPRD1A, NF2, MPHOSPH9, HMGB3, USP47, FLT3, KXD1, IL10RA, DCUN1D2, CYP46A1, PCDHA7, AFF2, GALNT1, NXT2, MIMS1, SPRY3, GPR75-ASB3, FAM133B, PPARGC1B, HBEGF, TBPL1, IGLON5,
MAPK8, KCNJ11, PKIA, LSM14B, DCUN1D4, GAS7, GLRX, PTHLH, ITGA8, PITX2, S100A10, NELL2, TMEFF1, INSIG2, SRL, TET3, DUSP1, UBAC1, NFS1, ALX1, USP6NL, ARID4A, KRTAP4-11, DNAJC25, SLC6A1,
STAG2, RAF1, ANKIB1, SNX30, ABCC10, MSI2, GNA13, ADORA2B, SEC23IP, TRIM41, ZC3H10, ZBTB18, CHRFAM7A, ASF1A, NECAP1, KIF21A, IP6K3, HEPHL1, SECISBP2L, THRA, PTPRJ, IL13, ETV3, LYN, ACVR2B,
GABARAPL1, CIAPIN1, EDNRA, PNRC2, SOCS4, BTG2, IRAK2, GOLGA1, WWP1, BCAT1, CALB2, SIX1, DYRK1A, DLGAP4, RUMY1, DNAJB9, CNOT6L, CDKN2AIP, PDCD4, YWHAZ, KCNJ3, GHR, RICTOR, SCN4B, ERG,
NAV1, VSTM5, TGDS, TXLNA, PID1, ZBTB34, VASH2, EPC2, RNF38, CNTFR, EBI3, CARNMT1, TGFBR3, FAM222B, POLR3F, ELMO2, EYA2, ARL2, FASN, RNF220, COL27A1, RANBP9, PEG10, STRBP, ATOSB,
ASB7, BLOC1S6, DOCK7, SRSF3, TASP1, E2F6, BCORL1, ACSL6, MOB3B, PPM1D, SLC16A14, PDK4, MBLAC2, NRBP1, TBC1D19, CD86, GJA1, TUBA1A, TNFRSF1B, KCNQ5, LDB1, GREB1L, PTPRR, ABI3BP, JARID2,
SETD3, AK4, ATPAF1, TSPEAR, SERBP1, HLX, LRFN2, LOXL4, ARHGEF15, LIN7C, POU6F2, METAP2, GLUD2, RAB9B, FOSL2, CCDC148, ARMC12, VKORC1L1, PLEKHH1, TECPR2, NAP1L5, PPP1R3A, TFCP2L1, EAF1, RAPGEF2,
ANKRD10, CACHD1, PDE3B, EDEM3, MAML1, PALD1, FAM81A, PDCD11, PCGF3, MAP1LC3B2, SWAP70, COBLL1, RAG1, SLC2A12, OSTN, FAS, HECTD2, WDR82, QKI, PI4K2B, GNB2, GLS2, CHUK, SEMA6B, LHX9,
APLN, PDIK1L, NREP, PLAG1, DPYSL3, CACNA2D1, RAB4B, ISOC1, PPID, TRAF3IP2, CCNT2, PSAT1, NKD1, USP44, DLL1, PDCD6IP, TRIM71, PLPPR4, COL4A6, DSTN, SEC22C, RHEBL1, FRMD6, FBXO32, SEC14L1,
THBS1, PCDHA4, KLHL23, CNIH2, DPH1, NDP, NEBL, PEX13, VAMP7, SLC66A1, USP19, YAP1, DHX57, TLNRD1, PAG1, TMPPE, COL13A1, TMEM185A, SLC30A6, TSPAN5, ACSL3, SIX6, LFNG, PDE12, ALKBH1,
LANCL1, MED8, DBF4, PCGF5, TBKBP1, NXPH1, SSBP2, HSBP1, CD28, SLC16A10, PTP4A1, STRIP1, ADAMTS8, MYB, LIN28A, CAPZA2, DPP3, PPP2R2A, NGF, MYCN, GNAQ, DUSP22, SYDE2, SMC1A, EIF4E,
B3GNT5, PEX5, CNIH3, RPS6KA6, GTF2H1, COL14A1, RUMY3, STIMATE, VPS4A, ZBTB9, RPP14, CRTAP, MKNK1, IRF2BP1, AMER3, COL9A1, KMT2C, PARM1, MAP3K13, EPG5, DNAJC13, IRS2, DYRK1B, SEMA3A, GATA5,
FAM13A, SLC25A24, CPED1, SYT1, P4HA1, PHACTR4, ZMYM2, INSR, HIC2, DCAF15, IRAK1, FAM91A1, RRP1B, WASL, CDC14A, CCL3L3, EVX2, YOD1, SMCR8, TMED2, PLEKHA5, IDH1, LHX5, ZNF710, SREK1IP1,
TEX2, ATG9A, CHD1, CASP4, YWHAQ, ELF4, CCNYL1, KREMEN1, AKIRIN1, PAPPA, NDEL1, ZFC3H1, PIAS2, ABL1, COL12A1, TMEM106B, CAPZA1, CYGB, STX3, APBB3, CCNO, PPP1R14C, KLF10, POGZ, FSD1,
ARL4A, HIPK3, PRR16, RNF125, NKIRAS1, VEGFA, SEPTIN11, LRRC57, CCNYL2, LIPH, PGRMC1, PHACTR2, ACKR2, AK4P3, RPL14, PBX2, TSPYL2, DMRTC1, DDAH1, SRP72, RNF157, GPR132, PPP3CA, CDKN1A, NEK10,
SCN2A, COP1, ATXN7L1, FZD6, PIGW, CCDC43, SKP2, TLL1, DESI1, PDE7A, COL9A3, SLC39A9, PNISR, ESCO1, LURAP1, CCDC178, TTLL4, TRANK1, PLAGL1, IGF2BP2, EIF4B, ASB3, PEDS1-UBE2V1, HOXA10, KCNJ2,
CYP24A1, GDPD1, CASK, STAB2, TEPSIN, MBNL2, NTF3, CPLX4, ARL3, VAMP8, ACVR1C, MYLK, MAP7, DGKZ, ABHD6, MAN1A2, ALOX12, CARD10, EXOC3L2, LARGE1, NEK9, BACH1, BIN3, HELZ, PLPP1,
RFTN2, STRADB, RUNDC3B, FNDC3A, GRAMD2B, CCL7, PIP4K2C, INPP5A, PIGX, IRX4, ARMC10, FANCF, PCDHA11, ACTR3, BLOC1S5, ZFYVE26, CALHM5, SOX13, NABP1, TMEM87A, KCTD19, CANT1, ST3GAL1, GRID2IP, SLC35F1,
FGF20, SCD, NIPAL1, PURA, PDHB, RET, IPPK, B4GALT6, TRABD, RANBP2, ZNRF1, OXR1, KLHL13, GFPT2, ZNF202, SMAD5, CEP164, ARMCX1, DUSP6, RUMY4, SIDT2, ASH1L, NR2F2, KCTD10, DLEU7,
IMPG2, HTR2A, CDC27, CHST2, CHIC1, SLC60A1, NRXN3, GRB10, TMEM121, SLC8A2, GNAL, DEXI, SCN1A, FRY, PTPRA, FAM13C, CDH20, RSPO3, PPP6C, WNT7A, CCSAP, NUS1, RAB40B, STARD3NL, OSR1,
CTNNBIP1, ATG5, DUSP4, CADM2, YY1, DMRTC1B, SEH1L, STK40, PGM1, PGGT1B, PTAFR, MAP3K2, MEX3B, AMT, SLC6A9, MYBL1, TMEM229A, ESPL1, CD200R1, GORASP2, ZFP36L2, PCDHAC1, CASP3, MYORG, RTCA,
HABP4, ZNF280B, ENTREP2, SLC25A16, SYT4, SEC61A2, LIFR, KLF9, RANBP3, ARG2, VAT1L, NRBF2, ZBTB39, SOX9, VOPP1, BTF3L4, ALAD, SEPTIN7, GATM, MTDH, HNRNPA1L3, ERGIC1, GSG1L, SLC25A4, EPHA7,
SLC25A18, WEE1, GNG5B, SLC25A32, DYNC1I1, PPM1H, LUC7L3, RAB11FIP4, ZNF644, BCL2, PANK1, PAN3, CCL22, ZC3H6, STIM2, PTGFR, GALNT2, PCDHA1, HDGF, RBMS1, GEMIN7, SYNGR3, WDR44, SMAP1, KIAA1958,
SLC22A5, GLUD1, PKN2, TEX19, LIMD2, MIOS, WWC2, RCN2, CFDP1, MFAP3L, IHH, CPNE8, WNT9A, RASEF, IMMP2L, GADD45A, CPEB1, SH3RF1, ITGA2, IKBKB, DDX19A, MEF2D, ESRRG, SCN9A, CAMK2D,
BORCS6, NBR1, ELOVL5, TDRKH, EIF3M, ANO4, SLC9A9, ARF4, DPY19L4, HIF3A, ANKS1B, ARHGEF7, SOWAHA, PCDHA6, NUMB, TMEM170B, BFAR, PCDHA10, RRAGA, WBP11, DDIT4, ERCC4, ZCCHC3, PRKAR2A, GLDC,
CHSY3, MAP3K5, JAG1, KLF7, PCDHAC2, PITPNM3, BCL2L1, ATOSA, LRRN3, ZYX, FICD, USP45, RMND5A, PHETA2, TRIB1, CCNYL3, BZW2, BTAF1, CAMK2N2, R3HDM1, TFDP1, CAMSAP1, TCERG1, ZC3H3, CARF,
NAA20, ATP7A, USP21, ZBTB16, GNG10, ZC3HAV1L, TNFSF9, EDAR, JDP2, PRRX1, ERLIN1, TMEM154, FAT4, NME4, ZNRF2, GPR156, ADAM9, AKAP6, ATP2B4, P4HA2, CDC42SE1, SLC4A4, USP42, KCTD8, ACTR2,
HMGA2, LBR, AGO3, EIF2B5, PELI1, NEUROG2, XKR4, MED28, LEMD3, ATP8B4, TMCC1, SLITRK6, N4BP1, PLXNC1, COL1A1, LGI1, FKBP3, GABRB2, RAMACL, LRMDA, APPBP2, EXTL3, GABRB1, SALL3, CCR7,
SLC1A4, PBRM1, PSORS1C2, MAP4, RTL9, ACP3, NPPC, VMA21, HOXB1, OSMR, CBLC, CAMK2G, RBM6, BTN1A1, PRPF40A, C8orf44-SGK3, SUCLG2, BPTF, MIA3, ZNF473, CDKN1B, CDIN1, RARB, BAG5, IGSF1,
NID2, PCBP2, JAK1, PCDHA3, RAP2C, SMAD7, SPHKAP, CNTD1, SIPA1L2, SH2D2A, GSKIP, VAPB, PLPP3, CHRD, ARID3A, SEMA5B, CCDC71L, SDK1, RORC, E2F2, PPP1R15B, FMO2, ADRB2, HOXD1, PIGA,
TVP23C-CDRT4, SRPRA, CYP26A1, HMGA1, SLC5A9, ATP2A2, CPEB3, ZNF275, FERMT2, PLCD1, STC1, CAT, LRP6, TXN2, TMEM121B, KPNA4, GCLC, RWDD4, DCP1A, FAM110C, PI15, PHLDA3, COL25A1, PCDHA2, FBXO17,
CEP76, ADAM15, SIRAL2, DCBLD1, GTF2A2, WNT4, ANAPC4, VAMP1, FAM169A, PPP3CB, GTF2I, CALU, AEBP2, MAP3K12, ADAM12, CDC23, ELAVL2, BICD1, XKR8, NRK, CCNJ, MAPK10, NHLH2, BNC1, VTA1,
PEDS1, TIA1, COL4A2, PCTP, CEP135, CCNY, SNAP25, BCL7A, IST1, ARMCX2, DCUN1D1, ARL15, C1QL3, DIPK2B, CASR, CRYBG2, SRSF7, NCK1, PPP1R16B, PDE5A, AEN, NDST2, DOLPP1, LIN28B, SYNDIG1,
TSC1, RAP1BL, FZD4, CDCA8, HRK, JAKMIP2, SLC6A5, EMC4, PLSCR4, BECN1, DAGLA, UBE2I, COL15A1, SLC7A2, KRTAP4-6, BDP1, NEMP1, LCLAT1, ANKRD17, UBE2W, CELF3, TENM2, CCNK, SAMD12, GNPTAB,
GNAO1, E2F5, MICAL1, RNF144B, FBXL14, CNPPD1, CYSLTR1, AP2B1, SOCS6, AHCTF1, XK, TIMP3, CSNK1A1, RNF34, POLR3D, CFAP45, PCDHA9, ZNF608, MAP3K1, SESTD1, PRDM5, SNAP23, YPEL5, MARCHF9, RNF183,
SOX2, HIVEP1, SOX4, KBTBD2, ARL5A, MOB4, RUMY2, RUNX1T1, PON2, SLC2A3, FHIP2A, PAQR3, EIF5A, MAB21L2, RASSF8, NPAS3, UFM1, HTRA3, MBTPS2, CXCL10, VCF1, BDNF, SINHCAF, ZNF341, LMX1A,
TPD52L3, SALL4, KDM3A, TRAPPC8, GNA12, ELMOD2, KCNC1, GPR137, GALR1, TMEM147, SMPD1, ABCB9, ADAMTS3, TMEM26, PSMD7, UCP3, POGLUT1, B4GALT1, CDK8, CHORDC1, VAV3, GPATCH3, ONECUT3, RAB40C, CHL1,
PIM1, CDC42SE2, STMN2, HSPA4L, CYB561D1, CERCAM, TMED8, ANGPTL2, KIF2A, SNCG, RPUSD2, RNF24, ZNF382, ANKRA2, KLF5, CLCN4, RSAD2, PABIR1, BOLA3, PRRG4, CMPK1, PPM1E, EPHA3, KLHL18, CD69,
CTPS1, RBFOX2, ETNK2, IGF1R, KIF5C, TENT2, GPR26, LIPE, ZBTB10, SLC30A1, CSRNP1, TUBGCP3, ZFAND5, MAP3K21, SHOC2, RAB32, ZNF583, RARG, CCNF, CCNE2, VAPA, EEA1, PCMT1, RIOK3, XRN1,
DUSP9, MGA, AKT3, GNG5, SYS1, CHST1, ANKRD46, PCDHA8, TFDP3, WNT9B, TTC39A, HOXC8, SELENOI, MIPOL1, BEND4, IQCB1, CACNG4, TARBP2, TRPM7, ASAP1, KDSR, SOCS1, ACOX1, INO80D, TMEM41A,
UBE2G2, CNTN4, ZNF512B, RCBTB1, PSRC1, PTPRU, ASPNAT, TBX5, RIMOC1, CBX3, MSANTD3-TMEFF1, NUP50, RAB40AL, ABHD17C, TMEM234, RAB8A, FOSL1, TMEM74B, RGS16, DTX2, ZHX1, NAGPA, ST6GAL1, NEXMIF, TMEM143,
ZDHHC13, SMAD4, CAMK2N1, KIF23, RDH10, ITSN1, SNRK, YPEL2, GALC, FAM43A, CHP1, PARD6B, SLC20A1, PALM3, EED, DMTF1, ZNF689, SALL1, SNX10, TMOD2, FGF18, EYA1, LBH, RNF122, BZW1,
PTCH1, SNX16, ARHGAP20, ANO3, ZNF451, TTL, STK33, UBL3, COL1A2, ZBTB8A, B3GNT7, SLC6A15, TGFBI, SLC25A22, PLD3, SEC16B, XKR6, SCAF4, KLC1, GALE, CNOT8, ATXN7L3B, RELN, MEOX2, SYNCRIP,
RUFY3, ADIPOR2, COA8, DLGAP1, ARID3B, TWF1, GALNT15, KLHL31, CDK5R1, MDM4, DDI2, SMARCD1, ELF2, CPD, LURAP1L, SMAD1, SPIRE1, EXTL2, PCDHA5, GDNF, GPSM3, MSN, GPCPD1, GPR157, TRO,
PLEKHA8P1, SYNRG, CACFD1, TMEM255A, SLC12A9, CPA4, KLF11, SCN8A, PLRG1, SKP1, CRKL, BTBD3, BEND7, EFNB2, PLXND1, MTUS1, ATXN2, OMG, CD80, RCN1, GABRA5, MBNL1, ZCCHC2, MED6, IPO7,
KCTD16, LRRC20, PLA2G15, CDC34, SPAG7, KRTAP4-12, KLK10, CACNB4, DPF2, RRAD, AP1AR, DNAJC16, SMARCAD1, ESRP1, ZNF622, SYT3, CEBPB, TEAD3, PARP16, PPP1R3B, PTPN3, RDX, CHAC1, SLC35D3, ELAVL4,
USP25, SYT10, CLDN12, MINPP1, INTS6L, MLLT10, SCN3A, SVEP1, AP4E1, TSPAN18, ATP8A1, PCSK6, PDSS1, ZBTB11, RAB38, TBP, NFIB, NAPG, CFL2, GNAI3, TLK1, ZNF879, ADD3, TTC14, CDC42EP2,
DZIP1, UBE2V2, NR4A2, INTS8, PGP, ADAMTS5, SBSPON, DNPEP, SNX11, FBXO11, GPAT4, MRPL49, AKAP12, ARHGEF38, PRPF38A, TAB3, HNRNPA1, SBK1, PFN2, RAD23B, APP, KANK1, AMOTL2, GNPDA1, HIC1,
SLC10A2, BMPR1A, LIMK2, GRM3, PLPP6, VASN, YBX1, CCN6, IGDCC3, AP2A1, GABPA, HECTD1, GPR61, SCOC, LYVE1, TRABD2B, COPS2, ZNF641, RGS17, SEC31B, GOLGA7, HNRNPA1L2, RAP2B, SMURF2, ACTC1,
AP3S1, TMEM100, USP48, CEBPD, GALNT7, PRKAB2, STX2, JUNB, MAPK6, EMB, BCAP29, LRIG2, ARHGAP24, KLHDC8B, CYB561, NEK3, KRTAP4-7, CHPT1, PXMP4, PPP2R5C, USP38, SF3B1, SOCS3, ZBTB44, CCNE1,
PLEKHO1, SUCO, CNTNAP1, GPC6, SLC9A6, CDC25A, MYO1F, GPR63, ELL2, RAB15, COTL1, FBXW2, ZBTB47, TVP23B, LGR4, RAB23, RELT, JAKMIP3, PPIL3, NSG1, LRRC8D, CHD7, PMM1, FIGN, SLC25A34,
SESN1, GRM7, KLHL15, RTCB, SPINDOC, LIMD1, NKAIN2, YBX2, ELP1, LMAN2L, PPP1R11, EGLN2, RORA, XKR7, RALGPS2, CELF4, SOS2, CSAD, SYT2, WNT3A, RAB27B, EPHA1, TMEM267, PEX11B, STAC,
NR6A1, BRD10, CHRNA7, PIP4P2, SPRY2, TP53, RBPJ, SLC30A4, SWT1, CNTRL, TGIF2, ABL2, TGFBR1, SLIT2, LRIG1, G0S2, GPR150, RAB22A, FZD3, CCNQ, ADRB1, ADRA2A, PPT2, ARHGAP18, THRSP,
POLR3G, NEUROD1, ARHGEF12, OSTF1, PCDH20, ZC2HC1A, CREBZF, SMIM14, ATXN7L3, SOCS5, MMP11, TCIM, IARS1, RBBP6, ZBTB8B, GLIS2, SKI, UNC5A, SLC6A4, RASA1, VSNL1, GMNC, CTHRC1, BAG1, TMPRSS2,
MARCHF4, DNAAF9, BTF3, RAD21, SCX, FRMD4B, DKK3, NSMCE2, NPEPL1, REV1, IL12A, KDM7A, SLC52A3, KLHL20, MAP1LC3B, AIFM1, ZNF449, MFSD11, TVP23C, BCL2L2, ZNF521, SKIDA1, BCL2L11, MAMSTR, SURF4,
CCL8, PMAIP1, EGLN1, RAB40A, SSTR3, IGF2BP1, BTBD9, TSC22D2, RNF217, LSM11, MARS2, CA10, CCL18, ZNF362, ANLN, SNAI1, BTLA, TFRC, DCAF7, ABCF1, PGK1, UBFD1, CYRIA, SEMA6D, POLE4,
SLC22A17, CRIM1, IER5, ICMT, COL4A1, HNRNPD, ELMOD1, TMEM135, CD164, IKBKE, STEAP3, DLST, SPOCK3, ZBTB46, RREB1, VPS26B, SIAH2, SNN, ARPP19, EFHD2, FKBP1C, RALB, DESI2, SEMA4C, MKRN3,
WARS2, USP3, GOLGA4, MARCHF5, RASGEF1B, KBTBD7, FRYL, KIF5A, ATXN1L, CBX2, POLE3, CCDC117, MYT1L, SMAD3, SOS1, CLCN3, TMEM248, EPHA4, ARL6IP6, KIAA1328, PUF60, HAS2, HOXC11, TCAIM, CPSF4,
PANX2, RAMAC, FASLG, EDN1, PLEKHA8, ZBTB7C, WIF1, DDX19B, ZDHHC14, SKIL

Gene set: PMC4682386-pone.0143496.s006.xlsx-Gene lists-Targetted Only By Down Regulated miRNAs
Study: PMC4682386
